Organism: Homo sapiens
Source: Harmonizome dataset Guide to Pharmacology Chemical Ligands of Receptors
Set type: ligand (chemical)
Association: receptor-ligand (chemical) associations by expert curation
Measurement: association by literature curation

Genes (16):
- ADRA1A (adrenoceptor alpha 1A)
- ADRA1B (adrenoceptor alpha 1B)
- ADRA1D (adrenoceptor alpha 1D)
- DRD1 (dopamine receptor D1)
- DRD2 (dopamine receptor D2)
- DRD3 (dopamine receptor D3)
- DRD4 (dopamine receptor D4)
- DRD5 (dopamine receptor D5)
- HTR1A (5-hydroxytryptamine receptor 1A)
- HTR1B (5-hydroxytryptamine receptor 1B)
- HTR1D (5-hydroxytryptamine receptor 1D)
- HTR2A (5-hydroxytryptamine receptor 2A)
- HTR2B (5-hydroxytryptamine receptor 2B)
- HTR2C (5-hydroxytryptamine receptor 2C)
- HTR6 (5-hydroxytryptamine receptor 6)
- HTR7 (5-hydroxytryptamine receptor 7)

Gene set: spiperone
An azaspiro compound that is 1,3,8-triazaspiro[4.5]decane which is substituted at positions 1, 4, and 8 by phenyl, oxo, and 4-(p-fluorophenyl)-4-oxobutyl groups, respectively. (Chemical Entities of Biological Interest Ontology, CHEBI_9233)
Link: http://www.guidetopharmacology.org/GRAC/LigandDisplayForward?ligandId=99
